Gene list: Peptidase C14, ICE, catalytic subunit p20, active site
Species: Homo sapiens
Database: Harmonizome dataset InterPro Predicted Protein Domain Annotations
Link: https://www.ebi.ac.uk/interpro/entry/IPR016129
Set type: protein domain
Association: protein-protein domain associations by sequence similarity to domain signatures
Measurement: association by computational motif search

Genes (12):
- CASP1 (caspase 1)
- CASP10 (caspase 10)
- CASP12 (caspase 12 (gene/pseudogene))
- CASP14 (caspase 14)
- CASP2 (caspase 2)
- CASP3 (caspase 3)
- CASP4 (caspase 4)
- CASP5 (caspase 5)
- CASP6 (caspase 6)
- CASP7 (caspase 7)
- CASP8 (caspase 8)
- CASP9 (caspase 9)
